GO term: RNA polymerase III cis-regulatory region sequence-specific DNA binding
Species: Candida parapsilosis CDC317
Database: Gene Ontology annotations
Description: Binding to a specific upstream regulatory DNA sequence (transcription factor recognition sequence or binding site) located in cis relative to the transcription start site (i.e., on the same strand of DNA) of a gene transcribed by RNA polymerase III. The transcribed region might be contain a single gene or a cistron containing multiple genes.
Identifier: GO:0000992
Parent terms: is a cis-regulatory region sequence-specific DNA binding; is a RNA polymerase III transcription regulatory region sequence-specific DNA binding
Child terms with annotated genes: RNA polymerase III type 3 promoter sequence-specific DNA binding (2)
Aspect: molecular function
Evidence codes: IEA electronic annotation

Genes annotated directly (1):
- CPAR2_400480 (transcription factor TFIIIC subunit): enables, IEA

Further genes annotated to more specific terms (2):
TBP1, BRF1
